Structure: rest of renal interstitium
Species: Mus musculus
Database: Alliance of Genome Resources curated wild-type expression
Identifier: EMAPA:31276
Parent terms: part of renal interstitium
Aspect: anatomical structure

Genes expressed here (2):
- 6720477C19Rik (RIKEN cDNA 6720477C19 gene): (TS21, RNA in situ)
- Pja1 (praja ring finger ubiquitin ligase 1): (TS20, RNA in situ)
